Organism: Aspergillus nidulans FGSC A4
Source: Gene Ontology annotations
Aspect: molecular function
Evidence codes: IBA biological aspect of ancestor; IEA electronic annotation

Genes annotated directly (1):
- ANIA_07733 (amidase): enables, IBA; IEA

GO term: protein-N-terminal asparagine amidohydrolase activity
Catalysis of the reaction: N-terminal L-asparaginyl-[protein] + H+ + H2O = N-terminal L-aspartyl-[protein] + NH4+. This reaction is the deamidation of an N-terminal asparagine residue in a peptide or protein.
Identifier: GO:0008418
Parent terms: is a protein asparagine deamidase activity
